Transcription factor: ZNF555 (zinc finger protein 555)
Species: Homo sapiens
Database: ChEA3 tissue library, muscle
Content: genes co-expressed with the factor in samples of this tissue

Co-expressed genes (300):
ZNF556, ZNF283, ZNF234, ZNF557, AFG2A, NOL9, ZNF543, SLC60A2, ZNF430, ZNF568, KANSL1L, ICE2, ZNF570, CENPC, ZNF431, ZNF844, ZNF808, PIAS2, ZBTB37, ZNF141, ZNF264, ZNF549, ZNF548, MYO9A, GPALPP1,
ZNF674, XIAP, CEP97, ERBIN, CCDC162P, ZNF554, ZNF426, ZNF44, ZNF268, ZNF440, USP37, ZNF790, TULP4, ZNF573, INPP4B, SLC25A16, ABCC9, ZNF791, ZNF383, ZNF490, TAF8, BIRC6, VPS13C, SANBR, SCAI,
ZNF774, FNIP1, CEP112, HOGA1, GABPB2, SHPRH, ZNF714, TOGARAM1, SETX, CEP85L, ZNF250, BAZ2B, ZNF225, BRWD1, N4BP2L2, ZNF615, VCPIP1, CEP350, ZNF506, ICA1L, PEX13, ZNF382, CEP192, ANGEL2, ZNF7,
ZNF527, MGA, AGO3, ATAD2B, APC, GPATCH2L, ZNF780B, ZNF546, ZNF8, CEP57L1, ZNF772, ZFP14, ALG9, ZNF233, HERC1, KLHL24, C5AR2, ZNF347, HOOK3, ZBTB25, RELL1, ZNF101, ZRANB3, SYNE1, RP11-1023L17.1,
CPLANE1, LRIG2, GTPBP10, RP11-9J18.1, ZNF891, CCDC62, RTTN, ROCK2, VTI1A, ZNF429, CCDC66, ZNF510, TRAPPC2, ZNF595, GTF2IRD2, ZNF713, ANKAR, ZNF17, TYW5, AKAP9, ZNF280D, SCAF8, MLH3, ABRAXAS1, UBR2,
ZBTB3, CRX, ZNF100, TOR1AIP2, LRRC57, CEP128, KIN, EPC1, ZNF766, VPS8, SACS, ACOT11, GAPVD1, FOXN2, ARHGEF12, RP11-124L9.1, ZFX, P2RX5-TAX1BP3, C2orf92, ZBTB20, STON2, ZNF594, DYRK1A, CDKAL1, TCF23,
NBEAL1, TFDP2, BMPR1A, QTMAN, RPS6KA5, WDR7, ESCO1, MDM4, ZNF776, ZNF529, METTL2B, ZNF765, SPIB, SPAG9, PEX26, PCDHB11, AC096949.1, PKD2L2, UBR1, PCDHGA8, MED13, CEP44, BCLAF3, VPS13A, MRPS17P1,
MTPAP, RP11-526A4.1, TSEN2, NANOG, ATP6V0A2, CHD9, ZNF70, INTS2, ZNF483, DPH6, TMEM116, ZNF680, RNF115, MIGA1, LRRC74B, TTC21B, THADA, ALDH8A1, RBSN, ZNF737, COX18, RICTOR, LY9, TCP11L2, KCNB1,
ZNF136, CARF, USP9X, SGK3, ZNF619, ZNF675, PIK3C3, MDN1, ZNF583, ZFP30, ZNF626, SMG1P7, ZNF441, MAPKAPK5, PTPN4, MTR, ZNF500, USP47, ZNF385C, LNPEP, PAAF1, OSBPL10, DNAH3, RP11-111M22.2, NAPG,
PCM1, ZBTB43, ARHGAP10, MLANA, ZNF717, ZNF169, HYKK, TCEANC, ZBTB35, NWD1, ZNF208, PZP, ZNF385D, NRDE2, ATP1A4, ZNF160, PNPT1P1, SIM1, TIAM2, ZNF644, MEIOC, DMD, SNX13, CAMSAP2, KRABD5,
HP, HCFC2, RP5-1063M23.3, CTD-2026D20.3, ZNF562, HIPK3, IL12RB1, RALGAPA1, SLC35E3, IHO1, ANKRD36, ZNF721, AGBL1, AP3B2, C9orf85, PTPRQ, AC073333.1, GUSBP2, MAP3K2, MCM9, HYCC2, MORN3, ZNF736, FSD1L, CFAP74,
BARD1, ZNF665, MAP3K4, CD160, CATSPER2, FLJ42102, NHLRC2, FGD4, XRN1, NFX1, ZNF793, LTN1, RSPH10B2, UBE3A, CPSF2, CAPS, ERCC6L2, ZNF85, HYPK, AFG1L, DLEU1, ARL17B, UBR5, RBM15, PHC3
